Cervical_intraepithelial_neoplasia_cell
Homo sapiens, Enrichr library Jensen TISSUES

Set type: genes or proteins expressed in a tissue or cell type
Resource: http://tissues.jensenlab.org/

Genes (10):
CDC20 CENPS CLPB GRPEL1 PEX12 PEX13 PEX16 PEX6 PEX7 SMC1A
